Organism: Homo sapiens
Source: Harmonizome dataset GO Molecular Function Annotations
Set type: molecular function
Association: gene-molecular function associations from curated gene annotations
Measurement: association by literature curation

Genes (11):
- AGER (advanced glycosylation end-product specific receptor)
- AHNAK (AHNAK nucleoprotein)
- ANXA11 (annexin A11)
- ANXA2 (annexin A2)
- ATP2A2 (ATPase sarcoplasmic/endoplasmic reticulum Ca2+ transporting 2)
- FGF1 (fibroblast growth factor 1)
- KCNK3 (potassium two pore domain channel subfamily K member 3)
- S100A1 (S100 calcium binding protein A1)
- S100A11 (S100 calcium binding protein A11)
- S100A6 (S100 calcium binding protein A6)
- S100B (S100 calcium binding protein B)

Gene list: s100 protein binding
Interacting selectively and non-covalently with a S100 protein. S100 is a small calcium and zinc binding protein produced in astrocytes that is implicated in Alzheimer's disease, Down Syndrome and ALS. (Gene Ontology, GO_0044548)
Link: http://amigo.geneontology.org/amigo/term/GO:0044548
